MCM3
Homo sapiens, miEAA, miRTarBase mature

microRNAs (14):
hsa-miR-147a hsa-miR-34a-5p hsa-miR-1260b hsa-miR-147b-3p hsa-miR-215-5p hsa-miR-222-3p hsa-miR-26b-5p hsa-miR-193b-3p hsa-miR-1-3p hsa-miR-93-3p hsa-miR-192-5p hsa-miR-99b-5p hsa-miR-92a-3p hsa-miR-210-3p
